Organism: Mus musculus
Source: miEAA, TransmiR Transcription factors precursor

microRNAs (14):
mmu-mir-101c mmu-mir-12194 mmu-mir-26a-2 mmu-mir-3092 mmu-mir-375 mmu-mir-5112 mmu-mir-546 mmu-mir-5623 mmu-mir-6917 mmu-mir-6951 mmu-mir-6968 mmu-mir-7016 mmu-mir-8107 mmu-mir-877

microRNA set: Atoh1
